# PD129398

Organism: Homo sapiens
Source: Probes & Drugs

Targets (5):
- ALDH1A1 (aldehyde dehydrogenase 1 family member A1): biochemical pActivity 4.85
- KDM4E (lysine demethylase 4E): biochemical pActivity 4.4
- PHKA2 (phosphorylase kinase regulatory subunit alpha 2): biochemical pActivity 4.75
- RORC (RAR related orphan receptor C): biochemical pActivity 4.75
- SMN1 (survival of motor neuron 1, telomeric): biochemical pActivity 7.4
